Set: Scrotum
Species: Homo sapiens
Database: Enrichr library Jensen TISSUES
Set type: genes or proteins expressed in a tissue or cell type
Resource: http://tissues.jensenlab.org/

Genes (21):
- MIR100HG (mir-100-let-7a-2-mir-125b-1 cluster host gene)
- SRY (sex determining region Y)
- CEACAM5 (CEA cell adhesion molecule 5)
- MAGEE1 (MAGE family member E1)
- HDDC3 (HD domain containing 3)
- CTBP2 (C-terminal binding protein 2)
- AFP (alpha fetoprotein)
- PIP (prolactin induced protein)
- KRT7 (keratin 7)
- GNRH1 (gonadotropin releasing hormone 1)
- MIR4435-2HG (MIR4435-2 host gene)
- HSFY1 (heat shock transcription factor Y-linked 1)
- HSFY2 (heat shock transcription factor Y-linked 2)
- TRS-TGA4
- RXFP2 (relaxin family peptide receptor 2)
- AMH (anti-Mullerian hormone)
- AR (androgen receptor)
- SHBG (sex hormone binding globulin)
- TEX11 (testis expressed 11)
- INSL3 (insulin like 3)
- CREB3L2 (cAMP responsive element binding protein 3 like 2)
